# Cbx4 (chromobox 4)

Organism: Mus musculus
Source: ChIP-Atlas target genes
Method: ChIP-seq peaks within 1 kb of the transcription start site, averaged over public experiments; at most 1,000 genes are listed

Genes ranked by mean peak score (2):
- Oasl1 (2'-5' oligoadenylate synthetase-like 1)
- Asmt (acetylserotonin O-methyltransferase)
